# abnormal actomyosin contractile ring actin filament organization

Organism: Schizosaccharomyces pombe
Source: PomBase single-locus phenotype annotations

A cytokinesis phenotype observed in the vegetative growth phase of the life cycle in which the assembly and distribution of actin filaments and associated proteins does not occur normally, resulting in the formation of an abnormal actomyosin contractile ring in which actin is absent or mislocalized.

Genes whose perturbation gives this phenotype (7):
- adf1 (cofilin): adf1-M3 (amino_acid_mutation, Not assayed or wild type, microscopy) PMID:34613787; adf1+ (wild_type, Knockdown, microscopy) PMID:16467379
- ain1 (alpha-actinin): ain1-R216E (amino_acid_mutation, Not assayed or wild type, microscopy) PMID:28338873
- mid1 (anillin-related medial ring protein Mid1): mid1-18 (amino_acid_mutation, Not assayed or wild type, microscopy) PMID:19075108; mid1-deltaNES (partial_amino_acid_deletion, Not assayed or wild type, microscopy) PMID:19075108; mid1delta (deletion, microscopy) PMID:19075108
- myo2 (myosin II heavy chain myo2): myo2-E1 (amino_acid_mutation, Not assayed or wild type, microscopy) PMID:34613787
- myp2 (Myo3-like myosin II heavy chain myp2): myp2delta (deletion, microscopy) PMID:34613787
- plo1 (Polo kinase Plo1): plo1-1 (amino_acid_mutation, Not assayed or wild type, microscopy) PMID:19075108
- sec3 (exocyst complex subunit Sec3): sec3-913 (amino_acid_mutation, Not assayed or wild type, microscopy) PMID:22891673

Identifier: FYPO:0000230
Synonyms: abnormal actomyosin contractile ring actin filament organisation; abnormal actomyosin contractile ring actin filament organization during vegetative growth; abnormal cytokinetic contractile ring actin filament organization; abnormal mitotic contractile ring actin filament organization
Parent terms: is a abnormal cytokinesis during vegetative growth; is a abnormal actin filament organization during vegetative growth; part of abnormal actomyosin contractile ring assembly
